Osteopoikilosis
Homo sapiens, Enrichr library Rare Diseases AutoRIF Gene Lists

Set type: genes associated with a disease
Resource: https://amp.pharm.mssm.edu/geneshot/

Genes (43):
ADO AGL AGPAT2 AIRE BAD BORA C6 CAD CARS1 CD46 CFP EXT1 FGF2 FGFR3 GRIP1 HLA-B HMGA2 HP HRAS IGF2 IRAK3 ITCH KRAS KRT10 LAT
LEMD3 MAL MARCO MRO NF1 NOTO PIK3CA POMC REN SHANK2 SMAD1 SMAD2 SMAD3 TBK1 TNF TNN WIF1 XPOT
